increased cellular glutathione level during cellular response to cadmium ion
Schizosaccharomyces pombe, PomBase single-locus phenotype annotations

A cell phenotype observed in the vegetative growth phase of the life cycle in which the amount of glutathione (GSH) measured in a cell is higher than normal during a cellular response to cadmium.

Identifier: FYPO:0003420
Synonyms: increased cellular glutathione level during cellular response to cadmium; increased cellular glutathione level during cellular response to cadmium during vegetative growth; increased cellular GSH level during cellular response to cadmium; increased cellular L-gamma-glutamyl-L-cysteinylglycine level during cellular response to cadmium; increased cellular reduced glutathione level during cellular response to cadmium
Parent terms: is a increased cellular glutathione level during vegetative growth

Genes whose perturbation gives this phenotype (1):
- mxr2 (peptide-methionine (R)-S-oxide reductase Mxr2): mxr2+ (wild_type, Overexpression, Substance quantification) PMID:24879348
